Organism: Mus musculus
Source: Mouse Genome Informatics, Mammalian Phenotype annotations of single-gene genotypes

Genes whose perturbation gives this phenotype (7):
- Bmp4 (bone morphogenetic protein 4): Bmp4<tm1Blh>/Bmp4<tm1Blh> PMID:9851982
- Pax6 (paired box 6): Pax6<Sey-Neu>/Pax6<Sey-Neu> PMID:9851982
- Tfap2a (transcription factor AP-2, alpha): Tfap2a<tm1Will>/Tfap2a<tm1Will> PMID:9918694
- Maf (MAF bZIP transcription factor): Maf<Ofl>/Maf<Ofl> PMID:12620964
- Rab23 (RAB23, member RAS oncogene family): Rab23<opb>/Rab23<opb> PMID:7720556
- Foxe3 (forkhead box E3): Foxe3<tm1Mjam>/Foxe3<tm1Mjam> PMID:16199865
- Csk (c-src tyrosine kinase): Csk<tm2Sia>/Csk<tm2Sia> PMID:8513497

Further genes annotated to more specific terms (10):
- Bmp7 (bone morphogenetic protein 7)
- Cm (coloboma deletion region)
- Gje1 (gap junction protein, epsilon 1)
- Grip1 (glutamate receptor interacting protein 1)
- Mab21l1 (mab-21-like 1)
- Mab21l2 (mab-21-like 2)
- Msx2 (msh homeobox 2)
- Mycn (Mycn proto-oncogene, bHLH transcription factor)
- Sox1 (SRY (sex determining region Y)-box 1)
- Tcm (total cataract with microphthalmia)

Phenotype: abnormal lens induction
any anomaly in the signaling at short range between the head ectoderm and the optic vesicle that results in the head ectoderm forming a lens
Identifier: MP:0001288
Synonyms: lens induction abnormalities
Parent terms: is a abnormal lens development
Child terms with annotated genes: abnormal lens vesicle development (15)
